Transcription factor: RORB (RAR related orphan receptor B)
Species: Homo sapiens
Database: ChEA3 tissue library, skin
Content: genes co-expressed with the factor in samples of this tissue

Co-expressed genes (300):
FAM221A, LDHAL6CP, RIMS2, ZFP14, KCNV1, TRIM58, HTRA4, EYS, ZNF829, ASB4, HTN1, ZNF677, GRAMD4P3, SPATA6L, TMEM212, FAM153B, RP5-1000K24.2, XRCC2, GABPB2, SCD5, NXNL2, AP002962.1, STARD8, ADH4, THUMPD1,
TECRL, KIR3DX1, CHRNA7, ETFBKMT, ZDHHC15, LINC02898, ART4, IQCF3, SCAI, UGT8, HTN3, LRIG2, GLB1L3, OR4A14P, TBC1D8B, GEMIN6, CSMD3, FSIP2, OR11A1, ANKRD36BP2, WFDC11, PACRGL, TBC1D32, UNC13C, RP11-749H20.3,
FAM74A4, TRAPPC3L, ASTN2, SULT1B1, SLC7A13, TMC2, EIF4E, ODF2L, ZSCAN30, CTB-95D12.1, RP1-274L7.4, RGR, KCNE4, CA5A, ZNF431, NEDD4, RPS4XP5, ACBD7, SLFN12L, AC008565.1, LUZP2, RP11-213G2.5, SAG, NPM1P10, DGKB,
MGAT4C, PRR19, ADGRG4, BCO2, TRIM22, CHST6, CFAP54, KPNA5, B3GAT1, TMEM182, ARHGAP15, MYB, CFAP69, CCDC122, CFAP92, GLIPR1L2, RP11-241F15.3, MIPOL1, CIR1P3, CCDC169, ZNF738, FAM153A, SMIM21, ZNF599, TOPAZ1,
FRK, RP3-399J4.4, SLC25A30, RP11-715F3.1, CYSLTR1, TPH2, RP11-307A17.2, CCDC144A, ZNF665, RP11-375N15.1, RP11-478B9.2, SRRM1, MOBP, RGSL1, TMEM45A, CIBAR1P2, NPFFR1, EFCAB6, RP11-424I3.1, OR51E2, RP11-44F14.1, SMIM14, ZDHHC21, SPP2, ATP9B,
SNIP1, PCDHA4, NME7, ZNF681, ANKRD20A10P, MORN3, LIX1, GRAMD4P7, AL022344.2, USP32P1, PSMG4, ZNF556, AK7, LCLAT1, RP11-287F9.1, ZNF660, RP11-10F11.3, MTCO3P39, CA13, AC012497.2, ZNG1F, MCF2L2, RP11-455G16.1, LRTM3, RP11-493E3.1,
ABO, OR6C76, TOGARAM2, GPR137C, REXO1L1P, RP11-526A4.1, HNRNPH3P1, MANSC1, DZANK1, LYRM7, SLC71A3P, CTD-2026D20.3, RPS6KA5, ACTR3B, ABHD18, CYP46A1, RP3-521E19.3, ZNF548, KMO, GTF2IP2, TMPRSS12, GARIN3P1, ZBTB25, POTEC, HDIP1,
RALYL, HMGB3P5, ATP5F1AP10, WDPCP, CNOT2, RP4-566D2.1, MTND4P31, FAM186A, DDX4, ZFAND6, PNPT1P2, TRIM49D1, CDC20B, ZNF774, PTCHD1, RP11-231I13.2, ZPBP, SSTR2, AGGF1P9, RP11-728D14.6, OTC, C18orf63, OR4A18P, FRRS1L, DEFB105A,
SLC60A2, L3MBTL4, ZNF382, XXYAC-YM21GA2.1, INTU, TMEM213, RP11-305A4.5, MTND6P5, OR52E7P, PAICSP7, RP11-950K24.2, OR4G3P, C4orf36, ZC2HC1A, TCF23, SLC10A5P1, ORC4, CYLC2, PANK1, FCAR, SGO1P2, PGGT1B, PPP5D1P, SHPRH, RNF125,
TTC6, RPAP2, ZNF224, PSMD5, KATNBL1P1, IZUMO3, TFPI, FFAR4, SRSF12, PLEKHD1, CLNK, OR10R1P, VN1R8P, OTOR, PUS7L, TNFRSF13C, RPL12P22, TRIM60P17, RP11-225N10.3, UVSSA, EFCAB3, SRRM1P2, AC013470.6, NCMAP, RP11-153M7.3,
AGGF1P10, MTHFD2L, CCDC34P1, BLOC1S6, MTND5P9, ASB3, AGXT, CDC37L1, RP11-22C8.1, EXOSC6, OR5H8, SLC35G3, RP11-769N22.2, SPINK9, FAM9C, AC073065.3, GLCCI1, CH507-9B2.9, RPL23AP56, CHPT1, VN1R90P, RP11-163O19.16, ZBTB8B, COL28A1, SYCP1,
AC005251.3, CCDC198, AC113618.2, SLC38A6, MYLK3, SRRM1P3, GABRR3, SLC17A1, CCL28, CMB9-14B22.1, BMI1P1, VN1R11P, ZNF793, RP11-471G13.5, RP11-472F14.4, VN1R110P, SPAG16, ZNF345, PCMTD1, HAMP, MTND4P18, MYLK4, CCDC172, CBLN4, NDUFA5
